# retinal bipolar neuron differentiation

Organism: Canis lupus familiaris
Source: Gene Ontology annotations
Aspect: biological process
Evidence codes: IEA electronic annotation

The process in which a relatively unspecialized cell acquires specialized features of a bipolar cell, the last neuron to be generated in the retina.

Genes annotated directly (1):
- ZHX2 (zinc fingers and homeoboxes 2): involved in, IEA

Identifier: GO:0060040
Parent terms: is a glutamatergic neuron differentiation; part of neural retina development; part of retina morphogenesis in camera-type eye
